Organism: Homo sapiens
Source: Harmonizome dataset HPA Cell Line Gene Expression Profiles
Set type: cell line
Association: gene-cell line associations by differential expression of gene across cell lines
Measurement: gene expression by RNA-seq

High expression (1453):
UFD1, HIRA, SPMIP3, CRKL, UBAC1, MAPK1, NUP214, DGCR8, UBE2L3, RTL10, SNAP29, CDC45, THAP7, ESS2, PPIL2, TOP3B, PI4KA, MED15, USP15, MLXIP, KMT5A, ZNF280B, LEPR, YDJC, PPM1F,
KLHL18, ZNF451, PSMD5, SDF2L1, DGCR2, SGMS1, UROD, ABRAXAS1, CEP43, TBPL1, ZNF74, MAP3K4, UCHL5, CYREN, PLCD1, RFESD, CDC14A, ORC3, RANBP1, DCAF10, DDI2, USP45, TANGO2, BCR, USP20,
PSMD1, C9orf78, HIC2, UBR2, TRMT2A, MRPL40, DLD, POM121, UBE4B, DCTN5, GTF3C3, RBP5, TRUB2, KIAA1586, TSLIG2, GAPVD1, SURF6, OAT, C22orf39, ABCF1, LATS1, PITHD1, PRP4K, RRP8, FIRRM,
ORC2, POM121C, PRKAB1, GNB1L, EIF3B, RRP15, HK1, EXOSC3, MTHFR, THOC2, PDCD2, ANKRD17, ZC3HC1, TAL2, ZNF473, LZTR1, ICE2, NAF1, STAR, EIF2B3, NUP107, MRPL16, SPATC1L, NSUN6, DDB1,
RBBP5, NT5DC3, RBM28, NAA25, ZKSCAN3, KRIT1, NOL8, WRN, PGBD2, XPO5, NUP153, XRCC2, ZFPM1, PHF3, UBE2F, EIF2B1, KLF1, SDE2, DHH, TBP, ZC3H11A, BRD4, FASTKD4, ARL4A, HMBS,
HMBOX1, NSUN4, PDE4DIP, CISH, CNOT4, CEP57L1, DNAJC16, MTIF2, ST6GALNAC1, PREP, TBCE, USP42, MGA, SNAPC5, RTN4IP1, NDUFS1, LARS2, CIZ1, ANKMY2, MTERF2, GAR1, CEP162, GTPBP10, ZMYM6, SDAD1,
TTC27, SPTB, ZDHHC8, EIF1AD, POFUT3, AHCTF1, TRIT1, RBM19, GART, ZBTB40, SCAF8, RIDA, SMARCAL1, RPAP1, SACK1A, HEATR1, PRMT3, EXO1, AMMECR1, R3HDM4, HIVEP1, CSPP1, UBA6, ACACA, PPIL4,
POLR1E, ERI2, MRAP2, URB1, KEL, THUMPD1, SSB, COQ3, SIMC1, PPID, GNRHR, CWF19L2, SLC25A17, POLR1C, TCP1, METAP1D, MAGEB6, OSBPL9, ZNF431, REEP6, SSX2IP, NOSTRIN, CFAP251, PPIL1, HBA2,
INTS9, ANP32B, PPOX, RAB11FIP1, PARS2, STAT5B, RPL7L1, H2BC12, EIF3J, GATAD2A, SEPTIN5, GIGYF2, ABL1, ACSM3, HBA1, IQUB, ATXN2, ORC4, EPHX2, USP47, CLCN3, TMEM63B, KDM1B, MINDY4, ANAPC4,
SCAND3, BCOR, EIF2AK1, GTF2H4, CAB39, USP24, STAT5A, CEP290, LRPPRC, NDUFAF4, BAZ2A, XPO7, YOD1, PPIG, MEIOB, CENPBD1P, ZUP1, E2F3, TPR, AKAP19, LZIC, SLC18B1, GGA3, UBN2, MCM3AP,
TMEM242, CPLANE2, RBM41, MCM10, PCMT1, ANKS6, COPS5, ZNF595, RIPOR3, SENP6, ESF1, ZMYM4, CPED1, BAG2, AFG2A, HEPH, PLRG1, RANBP2, CRLF3, CCNC, BAG4, TNPO3, ST3GAL2, DNAJC2, BLTP3A,
IKZF4, BCL2L13, NBAS, HDDC2, ESRRB, EIF5B, WNK4, KRT10, RHBDD1, DCUN1D5, TTLL12, GP6, TMUB1, TONSL, RHD, ATP6V0A1, ERMAP, ZRANB3, ELOA, ASH2L, MYL4, SMYD3, VIRMA, DGCR6L, RCC1L,
ANKRD11, RHCE, TXNL4B, NOL10, ELF2, TRMT11, MAP3K7, MFSD2B, AASDH, NHEJ1, CLIC2, RRP1, PLCL1, HERC1, RLIG1, KLF3, MTRFR, WDR12, AKAP11, ZNF507, METTL2B, RNASE1, RREB1, KCNH2, HTRA2,
BCL2L12, LRIF1, KIAA0513, ANK1, SLC25A42, TIMM17A, MDC1, MRPS22, NARF, APOC4-APOC2, DNAH14, XYLB, LRRC8B, FAM20B, KIF14, H2BC11, PRAME, LDAH, PINX1, SLC25A37, ZNF696, PYCARD-AS1, NAA15, MPHOSPH10, XPNPEP3,
UBR3, ZNF440, AAMP, HECTD3, LARP4, CNN1, PUS7, PUS7L, FAM27E2, KLHDC10, VKORC1L1, ZNF7, POLR1H, GTF2H3, COQ4, TMEM74B, RO60, FECH, ASIC4, WDR27, IARS1, STIP1, ZNF777, RNF24, TUBB1,
AVL9, TNFRSF8, TP53BP2, POLR3D, UBA2, PCED1B, ZNF609, TBC1D22B, EEF1E1, CASS4, FARSB, DDX52, ATP7A, GSPT1, BSDC1, LEPROTL1, CDK12, ING3, TFR2, HEMK2, BRAP, RAB27A, OSBPL8, MCPH1, ACTR3B,
MRM1, PMPCA, NUP43, KIDINS220, CABIN1, MLLT10, NAT10, LINS1, MDH2, GATB, TFB2M, EIF3I, RBM14-RBM4, SAFB, DYNC2I1, KIFAP3, VPS13D, REXO4, CDK8, H2AC11, TBX1, YWHAG, DOP1A, GUF1, DAP3,
OGFOD1, IPO11, FOXK1, ZNF770, ELP4, SEPSECS, PSMG1, FKBPL, SNX9, ANAPC1, TMEM38B, CCNT1, RHOT1, SRP72, FHL3, MTOR, MAK16, MTHFD1L, ACHE, XPO1, DNAJC6, IGF1, SBNO1, C8orf33, MMS22L,
TMEM126B, CASP9, CMTR1, NFE2, TXN2, MED20, HAUS3, SPEN, MFAP1, KLHL20, VPS25, NUP188, UBE2K, ZBTB37, KRT10-AS1, RB1CC1, TAF8, WDR4, RAB3GAP2, CWC22, LRRCC1, CCT8, EPB42, ANAPC7, NR5A1,
GTPBP4, USP10, NRDC, MRPL42, LINC00999, HRC, GPATCH3, RARS2, NOM1, NUP37, AFDN, SART3, EPRS1, TOMM6, MTRNR2L8, SETD4, RPS10-NUDT3, LTV1, TRMT1L, PSMB1, RPF2, CFAP298, NEK1, ADAMTSL4, XPR1,
SRCAP, SCAF4, DEPDC4, USH1G, TYW1, INTS7, DDX23, EPB41L2, GNL2, MTREX, DHRS11, MOB3B, OARD1, POLR1A, APOL4, TYW3, MTPAP, TMOD1, COA1, KIF1A, NUP205, TRIP12, H2BC4, PWP2, ALDH1A2,
SLC17A7, LETM1, COA7, NUDCD1, KMT2A, FASTKD2, C6orf89, FRRS1, ABCF2, GMPPA, SMG1, ZKSCAN8, DPH6, EPB41, CHPT1, POLR2D, CLEC18C, SRPK1, MRTO4, GSTCD, NUP98, MDN1, PPAT, METTL8, PEX14,
ZNF485, PLA2G12A, ATG9A, EBAG9, ATG5, RNFT1, ANKRD26, POLR2B, STX3, RPS6KC1, TNNI3, ADAMTS14, DDX18, CFAP210, MRPL45, POLR3E, KMT2D, CLEC18B, AXIN1, AP2A1, RANBP9, RLF, DNAJC11, SOCS1, IKZF5,
NT5DC4, DDHD2, CDC73, TMEM81, NSL1, WDR75, RAB6B, TAL1, DHX16, MAGI1, TASOR2, TUBD1, CCDC59, SMC6, UTP20, ATP1B2, LYAR, SLC25A21, GAGE12G, GDPD1, SLC10A4, TRMT10A, ZSCAN25, DCHS2, GAGE12F,
RPUSD4, QKI, PWP1, HCN3, ABCB8, SLC25A51, ARID3A, STK11, ZBED10P, NEU3, RIF1, ZNF273, KLK1, PHF13, EP400P1, MOB1B, PRPF40A, TRIM44, NUP160, CTU2, BAZ1B, PKLR, SPATA9, GAGE10, PAK1IP1,
KNOP1, ORC5, UBE2Q2P16, GTF2E2, UBXN10, ESPL1, LARP4B, SASS6, ILRUN, ZNF142, PUS3, SUV39H2, CISD2, UTP25, PNPT1, DHX34, TTC4, ZNF496, MTRNR2L2, PABIR3, DHX9, ZNF281, SMIM11, NCBP1, UCK2,
GRB10, STXBP4, CSNK2A2, RSF1, AIMP1, TXNDC2, IQCC, DLAT, DPH5, SMIM1, COMT, NUP133, NADK2, OTUD6B, HSPA14, GTPBP2, KBTBD2, ELP1, ZNF174, LMBR1, BLVRB, MIOS, SYP, POLR1G, GAGE12I,
UTP6, EFHB, DDX21, COPZ1, RSL1D1, DYNC1LI1, LTN1, URI1, LIAS, EI24, AIRIM, XPO6, DSTYK, FBH1, DYNC2LI1, ZNF534, THEM4, FAM13A, RSRC2, DUS4L, GPR22, ARMC1, MKRN3, MAGEC1, GAGE1,
PRKDC, PGPEP1, CD2AP, BSN, NEMF, VPS33A, DDX3X, TFAM, EYA3, GET4, NCR3LG1, ADAT2, ZDHHC4, TAF11, C6orf136, AASDHPPT, KLHL12, NKAPD1, TET1, MORC3, VWDE, SAXO2, LMO2, GAGE2C, H3C10,
H2AC13, PPT2, CAVIN2, SLC25A1, HNRNPH3, SEC24B, GAGE2D, NVL, ZNF830, NR6A1, TOR1AIP2, WIPF3, NET1, NEFH, GAGE2E, AUNIP, GAGE12J, PPP4R3B, GLOD4, RPUSD2, MANEA, UTP11, FH, KDM8, TMEM165,
CUL2, ABCE1, ARL15, OIP5, ECHDC1, ODR4, TOMM5, GLUL, MYLK3, SLC7A8, ALKBH8, CFAP161, LIN9, H1-2, DHRS13, FOXK2, GEMIN5, PTBP1, QRSL1, SCLY, GTF2H1, YIF1B, EIF2D, HEPACAM2, MTO1,
NPAT, MSH2, C19orf25, POT1, DCTN2, SLC4A1, RBM12B, PRRC2C, MRPS18B, KIAA1143, GOSR1, ENY2, AMBRA1, CLNS1A, BLOC1S4, GAB2, SPG11, GOLGA6L9, MRM2, DOHH, DNAJC21, MRPS9, HINT3, FBXL20, ATF1,
TRMT13, STX17, CRADD, PPME1, GALNT5, PFDN6, SHPRH, KHSRP, KCNQ4, SLC19A2, CENPC, TMEM69, PBX2, HNRNPU, PEX7, NDUFV3, MPLKIP, GAGE2B, FAXDC2, KMT2C, EFTUD2, SMG7, ARHGAP6, CRB2, C8orf44,
KSR1, HOXB9, DIP2B, API5, PGM3, CDC34, RIOK1, MKLN1, CSNK2A3, DFFA, NDUFAF1, AMOTL1, ZNF672, CMC2, SLC39A3, ACRBP, DCLRE1A, CCDC86, CSTF2, CCNY, BBS12, ZSCAN12, NAIF1, APC, ARV1,
CFLAR, MRPL39, STXBP5, AGPAT3, USP39, HBS1L, IGF2BP3, PPIF, HIGD1A, BLOC1S5-TXNDC5, ZC3H18, NIPA2, ABCB10, MUC4, FAM89A, CFAP97, CLDN5, GET1, LYRM2, UBE2G2, URB2, GTF2H5, PSMC2, INPP1, GSE1,
FIP1L1, MRPL50, FUBP3, MIS18A, ARVCF, CAPN7, FAM27E3, TTLL4, EXOSC7, MTR, SMC1A, PHF19, TSN, NOS3, CYP20A1, DLEU1, TRIM39, METTL5, CCDC47, OR2B6, POLR1B, RAP1GAP, SYNRG, FOXA3, SOCS2,
ATP6V1F, OCIAD1, TARDBP, ZBTB34, DCAF16, CDC42BPA, RUMY1, CBLL1, ZMYND8, DAXX, HSP90AB1, KDM5C, AKIRIN2, OSBP2, PSMD13, TSACC, CUL1, TAF1A, AGL, TNXB, PRPF38A, SIRAL2, PALB2, DNTTIP2, CEP85,
DNAAF3, CLDN15, FRG1, TTI1, SERBP1, EXOC2, GRHPR, DDX1, BRF2, NOP58, CENPL, CSPG5, RAP1GAP2, APOOL, FAAP100, TAF1, HARBI1, CNST, PRIM1, UTP4, PEX26, CFAP53, RAB3IL1, HYCC2, H2BC15,
PPIE, APOC1, CCDC71L, CA8, ECPAS, ZCCHC7, NFATC3, NEMP1, WNT10B, EIF3M, KCTD7, METTL13, TIMCC, MTRF1L, BLOC1S5, SLC25A41, GOLGA6L19, STEAP1B, TAS2R5, BET1L, USP2, CCDC18, CPSF7, CHD4, FBXL4,
CCT6A, ALX4, METAP2, PTGER3, IREB2, DHX37, CHORDC1, KAT6A, ARFGAP2, PIM1, MYSM1, OXNAD1, YME1L1, COLEC11, TMC6, GPR183, ORC1, NDUFA5, FAM178B, NMNAT1, DET1, BUB1, SLC30A9, PNRC2, SERHL2,
KCNIP2, AAGAB, H3C4, BCL6B, TPMT, STARD8, TPST2, ELOF1, H2BC8, NIP7, ELAPOR2, DIS3L2, DDX19A, PNO1, PTPN1, HELQ, ANAPC10, MIIP, PTPRH, SPTA1, ACTR3C, ZHX1, UBE2V2, SLC60A2, CNOT10,
CCR4, GOLGA6L10, NUDT3, CDAN1, TBL2, RNF214, PISD, RBAK, THRB, MFN2, ZFPM2, GPR68, ZKSCAN1, BLMH, DNMT3B, NOCT, GPN3, SYT5, CEBPZ, SERPINF1, SMG8, AGPAT1, SATB2, RFWD3, BATF2,
ZC3H15, MMADHC, BRCA1, YRDC, CLASP2, CLASP1, ATL2, ECI2, RPAP3, ZC3H8, PLEKHH2, PSME4, TF, DPM2, EDC3, WIPI2, FAF1, NUB1, GCN1, EARS2, HDAC2, CEP350, KLHDC8B, ZNF146, ZNF311,
DCTD, ZNF746, TEFM, LAPTM4B, BYSL, CCDC12, TMEM14C, AGPAT5, POGK, POLR3K, IL18BP, TRA2A, CMAS, CCNF, MAPKAPK5, CDYL, OTUD4, ZCCHC4, KCNH4, COCH, YARS1, EIF2S1, METTL15, HOXB4, UAP1,
NUDT4, C1orf174, USP25, MRPS10, MAGEC2, SMIM8, OMA1, CDK11B, KIN, PTP4A2, NPRL3, UBN1, DCAF17, CTR9, TNFRSF1B, GATC, RDH12, GCDH, HIBCH, LDB1, PUM1, PDAP1, ZBTB39, RNGTT, SRSF4,
MAPDA, MAD2L1BP, TMEM14B, FAM184A, MYLIP, MYO3B, COL23A1, SLC29A1, KLHL8, THOC1, PRKAR2A, LIG3, PYURF, LYN, FAM27C, RSBN1L, GPATCH4, MCM8, MED28, PTGDR2, APIP, NUS1, ZNF326, INTU, AP2B1,
SET, LSM1, PIGH, GALNT12, GRAP2, AGAP3, TARS1, MTHFS, PHOSPHO2, CEP85L, LYRM4, PIGW, POLR3GL, CYP3A5, VRK2, MAN1A1, ALG11, AP3M1, ZNF546, NRF1, NAE1, CFH, PPIP5K2, DLX4, CEP20,
MTNAP1, AQR, HHEX, MRPL2, ATXN7L3B, STAU2, ICAM5, DDX56, PSMD12, POLR3B, ZNF280A, KLHDC4, TRAPPC4, ADTRP, FHAD1, MLH1, RBM15, COPG2, H2BC17, HBE1, TMCO1, PYCR2, PSMB2, LYRM7, CCDC9,
PYCR1, DECR1, UBE3D, THPO, TRIM56, GMNN, CEP192, ZC2HC1C, PTPN11, NOAZFP, ASF1A, TEX15, BCLAF1, MRPL14, H4C8, NUDT17, EIF4E, TIMM50, SAMSN1, NUTM2D, MARS2, ZNF12, ZNF106, SYNGR3, NOC2L,
TRIB2, PLK1, NSD3, PPP2R2A, TERF2, ABITRAM, H2AC7, AUP1, NOTUM, OXSM, ERAL1, SYNCRIP, NARS2, CCT2, ACP5, ICAM4, UPF2, PPP1R15A, TIMM44, MYC, NLE1, BRIX1, ALDH1B1, SORT1, MCFD2,
MRPL15, GARRE1, ELP3, ZNF100, PNMA8A, AFMID, INTS12, ZNF30, RNF32-DT, PRKAR2B, MAGEA12, FOXO4, RMDN3, ABT1, KMT2B, SMIM30, CCAR1, TUBGCP4, COL15A1, LONP1, VDAC3, ANGPTL3, ELP6, MED18, RUMY4,
TCEAL8, STRIP2, TBC1D14, SLC25A52, NQO2, UBP1, MYCBP, PKN3, ZNF782, SNAP23, CAGE1, MEN1, NUP155, CRYZ, DNAAF5, WDCP, ACADM, BCS1L, BAHD1, ASCC3, BMS1, SRSF1, CUL5, CMBL, STARD7,
EGR1, NOP14, CEP135, C16orf95, SPC25, CLEC18A, PARPBP, ZNF518B, KRABD3, EGFL7, CCNA2, C20orf202, OSBP, STK16, PDHX, TRAP1, MCM9, NRTN, NUDC, USP37, ZNF789, H2AC15, ZNF619, RILP, PDCD7,
TEX261, BOLA3, KCTD20, ACAT1, GTF3C6, PRKCB, LUC7L2, PDCD11, TOR3A, KCNK5, ACE, NXF1, KPNA5, DCAF6, ZDHHC14, TFB1M, CCDC32, BZW2, RPA2, ANO3, IL9R, WDSUB1, ATAD2B, ATP6V0A2, TRMT1,
LCOR, TM4SF19, BTN1A1, SYNJ1, MAGEB2, MIMS2, AKAP9, SVIP, ARRB1, KLHL22, STON2, SUSD1, PSME3, HROB, LAMTOR3, GAREM2, MRPL21, NME6, ADAMTS3, RFX1, COX10, PSMD3, POLG2, TYW2, ZNF117,
MED25, GOLGA6L4, KIF5A, EPOR, DBF4B, GMPR, EPHB4, COIL, EXOSC10, FBXO9, SPRTN, MTHFSD, FPGT, ZNF175, KATNA1, SETX, NUP42, FOXP3, ELOVL5, COPS2, HNRNPM, RASGEF1A, ATP7B, MICAL2, CLSTN3,
COPS7B, DNAJC7, DRC8, RPP21, ZCCHC3, GLYR1, DKFZP779L1853, NCOA1, ZKSCAN2, GGA2, DPH3, NELFA, ZNF283, CT55, SNRNP40, RPAP2, GRWD1, FRG1BP, MRPL18, HSDL2-AS1, FXN, RNF40, SEPTIN8, ARID1B, BUB1B,
CEP44, CCDC138, ZNF788P, IPO7, SLC4A1AP, KRR1, FBXO5, MAGEA2B, SLC13A3, ATF6, DDX10, LSM2, MRM3, PSMD14, LANCL3, MAVS, RPF1, MR1, NMU, CLP1, GCC2, ZC3H7B, MTX2, CHAF1B, MPP1,
SLC35F2, MTERF1, RNF216

Low expression (997):
CBR1, ALDH7A1, RASSF4, ZRANB1, FRAS1, PAPSS2, LIPA, ARMH3, NLRX1, ZDHHC23, PGM1, SLC44A1, ACTG1, PDE4D, UBTD2, DTNB, PBX3, PEX39, COMMD6, RGMB, HACD2, DZANK1, GNB5, SPTAN1, ACOT1,
DBI, PGAP1, TEF, PCNX1, CLSTN1, TMSB10, DERA, OCLN, BAD, MANF, PLPP1, ST3GAL6, MYG1, CAB39L, C12orf75, COLQ, SCPEP1, SPAG1, TBCB, NEDD9, EMC9, ATL1, STAMBPL1, ST3GAL1, PKM,
STK10, TMEM42, FAM107B, NAGK, NIPAL2, OSCP1, RELCH, MYO5C, TMEM14A, RABAC1, ZNF416, GRIN3A, DUSP6, RASA1, NEK10, TMEM185A, GARIN2, IFIT5, WDPCP, ARSB, CACNB4, GDE1, SLC39A6, MYO5A, GNAI2,
MAP3K2, SCAMP1, CDC37L1, ZNF362, HMOX1, TRIM62, SEC24D, SVIL, PRAG1, TAPBPL, MAP2K3, BEX3, WBP1, NEO1, NLRC5, DISP1, ABTB1, UHRF2, DENND11, NDUFS4, VPS4B, PPP1R13B, CHKB, FBXL22, PRRG4,
LIN7A, KIAA1217, WNT5A, CIMIP2A, EPDR1, CPA4, NAV3, DNAJC15, VLDLR, ARSD, JAKMIP3, SH2D5, PPP1R36, SHROOM3, CSGALNACT1, DTX3, ABHD17C, FAS, DDB2, TRIM46, HBEGF, PCDH12, SSH1, ZNF419, FAM168A,
CAMK2N2, CHST7, TRIOBP, SCAMP5, UBL3, MBP, PTPRE, PLPP5, BDH1, RGL1, RHOBTB2, RAP2A, FIBP, ACTA2, ACAD11, COPG1, APP, HIVEP2, PALM2AKAP2, PKD2, SYNE1, FMN1, RBM44, PBXIP1, FEM1C,
ANKDD1A, KRABD2, TMEFF1, PARP10, ZBED3, PIP4P1, GALNT1, BTBD10, DENND3, N4BP2L1, BCAS4, CAPZB, KLF7, DPYSL2, HACL2, ZFP82, PLEKHG4B, AGAP2-AS1, PRUNE2, H4C16, TSPAN1, EYA4, PHEX, FAM221A, DPP4,
MOXD1, DKK1, DEMA1, PHLDA3, PGCKA1, ZNF433, CABYR, ARMCX4, P2RY6, GARIN1A, ADAM23, ITPKB, ZNF549, F8A3, F8A2, ZNF548, F8A1, TGFBR3L, SPDYA, AKR1B1, NOTCH2, PCNX2, CDON, TNS3, NPHP1,
CYFIP2, LPP, ZNF773, CENATAC, NPTN, GAREM1, LENG9, XYLT2, ITGA6, PSME1, POPDC2, OTUB2, VAV3, IFIT1, TYSND1, KIAA0319, FBXL17, AKTIP, TBC1D9, CCDC191, BBS2, ARB2A, NMB, CROT, BACC1,
SFXN3, ATP10D, RNF13, FHL1, MYBL1, PDK3, SH3BP2, SLC66A2, ZNF227, UBE2C, PITPNC1, MVB12B, CSRP1, ACACB, SMARCA2, TXNDC15, FMR1, CALM1, SLC2A6, MTCP1, MGAT1, HS1BP3, DIPK2A, CXCR5, IFITM10,
PNRC1, NHSL1, TINF2, PIK3R1, SFMBT1, GRAMD1C, ARHGAP31, SELENOO, SPOPL, RABEP2, CCNG2, UBE2Q2, NUDT2, MRPL17, ATP6V0E1, MXD3, BCLAF3, SARM1, FICD, HEG1, PDP1, RNF103, KCTD1, PLCH2, NMNAT2,
DIO2, CAP2, CCDC148, SLC15A3, TOX, SLC16A2, MISP, MYH15, KLHL31, GRIP1, SLC1A3, CABP7, CASP1, E2F1, PGF, PDE6D, PTPRM, MX1, ZBTB1, ZNF875, ANXA4, TMEM53, SNTB1, SELENOT, CCNYL1,
IDH3G, SLC26A2, INKA2, CEP55, WLS, WWC3, PLCXD2, KIF5C, MAGED2, PCDHGB7, DIP2C, CPLANE1, MGLL, DNAJB2, SPATA13, UBA7, NEURL1B, SYNPO2, C1orf53, CARD19, BTBD6, JAG1, CCNQ, PYGB, ZNF230,
WDR90, HPS3, PACS2, LRP8, THSD1, PAPSS1, ZBTB25, HLF, FARP1, ITGB1BP1, NDUFA1, PLGLB1, TGFA, NIN, ZSWIM6, IDS, TRAPPC1, DENND10, C1orf21, RELB, LIMS2, TFAP2E, DDOST, PORCN, YAP1,
CGRRF1, FBXO33, WWTR1, CCDC171, ZNF461, PPM1L, LYST, ARPC2, DALRD3, RGS3, WDR54, SSH3, DORIP1, ARFGEF3, SNX21, FST, RANBP6, SGK3, SLC25A28, KIAA0930, RAB11FIP3, HLA-DMA, OLFML2A, STX10, GAPDH,
ARHGEF4, MVP, AKAP13, HSPA2, TTC39C, MTAP, ZNF302, TLR3, FGF7, ITGB6, TSPAN2, ELFN2, KCNJ5-AS1, ENHO, CDKN2B, EVA1A, TUB, ALDH1L1, DNAJB13, SLC16A7, EFNA5, DCLK2, PKD1L1, ARPIN, GPRIN3,
ZNF43, AGT, LURAP1L, CHADL, VMA21, TIGAR, TRAPPC2B, UBASH3B, LRRC1, HIPK3, ZNF264, TIMP2, IGIP, SLC36A4, TMEM220, TMEM243, SPATA6L, FBN1, MAP2K6, NREP, SEMA4D, ATG16L2, H1-0, C1GALT1C1, PLGRKT,
ZNF561-AS1, TTC21A, NMRK1, GLTP, IAH1, HLA-C, IFI6, FAM161A, CCDC13, TMEM106A, PARD6A, RBM3, SPATA20, HARS2, LACC1, PDLIM2, CD274, TRPV1, CAPN3, CYP2D6, BLCAP, LONRF1, PIPOX, LMO7, SSR2,
CCDC146, CHURC1, PRKCH, KLHL25, ZSCAN16, PCBP4, TPM4, CFL1, MYH9, DRC2, PALLD, IPMK, ZNF211, CRACD, TMEM170B, RP2, C1R, CRMP1, CCDC122, CSGALNACT2, HLA-E, SEMA3G, MFSD2A, ABR, SANBR,
ZNF547, ZDHHC16, TSPYL2, TBX6, ESRP2, NR4A3, ZNF226, FANCG, FNBP1, BRMS1L, CDHR3, IGSF8, GPR137B, IQCJ-SCHIP1, CLMN, STIMATE, DRC10, RNASE4, LOX, MNMIP1, SBK1, MED7, TRIO, GCA, SIPA1L2,
FBXW11, HERC6, RBMS1, CNNM4, SAP30L, ZNF331, C1S, GRAMD2B, XKR9, MRPL52, DNAJB11, NBPF9, TTC9, NCKIPSD, PRAF2, COL27A1, TPST1, H2AJ, SLC25A10, CSNK1G3, TNFRSF25, HERPUD1, TMEM139, CYP2J2, CDKN2A,
B3GALT5, PRKG1, PSCA, AMZ1, MLPH, NPNT, PCDHGA8, ZNF474, GIPC2, OASL, LAMA1, LY6K, GRIN1, LRRTM2, PLIN1, PID1, IRX3, RIPK4, CRACDL, FXYD3, CNTN1, GALNT14, TRPM2, CACNA2D4, SLC47A1,
CLMB, ID4, SLC44A3, PROM1, GMPR2, MPND, C2orf81, PATZ1, SQOR, SETD7, SEC14L2, ECE1, CFAP44, AIG1, LHFPL2, DNAJB5, GIT1, NCEH1, SELENOH, GADD45B, RAB15, ANK2, LGALSL, MDP1, ATP2C1,
B4GALT7, TRIM36, COX16, OTUD1, GALNT3, ZNF836, ACSL4, DYNC1H1, TREX2, STOX2, LAMC1, NECTIN1, TBC1D22A, ABLIM1, SLC25A5, TRIM26, EIF2AK3, ERAP2, MYO1B, S100A10, FOSL2, IFT80, SLC41A2, TBC1D9B, PDE8B,
TLN2, ATP1B1, ITGA1, KCNAB1, CHRNE, FERMT1, USP13, MRPL43, SGCE, PGAM1, CLN5, HSFX2, GPX1, ATXN1, PCDHGA11, ARHGEF28, ARHGAP26, GABARAP, KIF20A, S100A6, ANG, TGFBI, COQ6, KCTD17, TP53,
MUC6, HLA-B, MPPE1, SYNE2, TRERF1, TMTC2, GRK5, MLLT3, CCND1, MAN2B2, SH2B2, CCNL1, CCDC68, MLC1, PCDH7, ITGA11, FAM209A, FOCAD, CYP4F11, CDC50B, ATRNL1, LRRN2, OSCAR, NOD2, FAM106A,
PRDM5, SLCO5A1, HS6ST2, INHBB, B3GNT7, EVA1C, INSYN2B, SLC26A7, KRT81, RBMS3, DOK7, SNX7, LRRC4, KLHDC9, PDE10A, ZNF738, AGAP2, ALDH3A2, COX7C, VXN, RPS6KA4, PLB1, ATP6AP1, PLAC8, SLC9A1,
OSBPL1A, SLC7A7, RNF38, NAA38, PLA2G4C, RBBP9, ADAMTS13, REPS2, SLC9A9, MPRIP, CACNB3, MT1X, GPT2, CKAP4, UBTD1, ITM2B, EGFR, CSNK1A1L, ZNF280C, MAGIX, P3H4, ESYT3, MAPK9, RIPOR1, CEP41,
KLHL42, TMEM229B, DBP, CYB561D2, TECPR2, SLC4A5, PROX2, ZHX2, TREX1, STS, FAM161B, PTPRK, CLCN2, OAS1, EPHB1, CAPRIN2, NDUFAF3, PAM, VASH2, CDK18, OXTR, ABHD10, ALDH3B1, IFI27L2, APBB2,
STX8, TMEM150C, ITGB8, STK39, DDX60, DEPTOR, ATP2C2, HOMER2, SLC39A13, AMACR, RECK, MYO10, DAB2, RPS6KA5, INSIG2, FAAH, CARMIL1, RALGAPA2, CYLD, CHPF2, NAA80, UBE2M, KLHL9, TCEAL4, EVI5L,
FBXL3, LDB3, SNED1, HHAT, NDUFB4, MICAL1, DHRS7, CARMIL3, TTLL1, PEX5L, PSME2, C17orf107, GPR19, DRAP1, PRSS36, CRELD2, IFFO2, EFEMP2, LOXL2, RAB4B, PLGLB2, TTC39B, LHFPL6, TNIP1, PARVA,
STT3B, FAM91A1, ACTB, CGAS, PARP4, SOX4, FAM20A, LRRC37A3, DDN, FRY, MOAP1, APLF, CRYGS, APPL1, ZNF488, PGAM4, MAP3K13, TAPBP, DUSP2, RABL2B, SSR4, COMMD10, CLEC2D, CDH3, TMEM178A,
GLRB, ARK2C, HOXA7, MGP, GDPD2, FITM1, ADGRB1, ATOH8, UNC5C, RCAN2, IL22RA1, RBM24, FBXW12, GSTT2B, ABCD2, DNER, ANKRD29, CYP4F3, FLRT3, MCF2, CDH11, ATP6V1B1, HENMT1, FOXP2, GSTT2,
EREG, SMOC1, ELN, SERPINB5, TENM2, RGMA, CREG2, CYP39A1, ABHD12B, SHC3, KIF26A, KDM5D, PTPN13, HEBP1, PELI3, SEMA4F, PLEKHG3, CALD1, FAM169A, SGCB, PIGX, DRC3, CIART, INAVA, TNC,
HSFX1, NPC2, HSD17B4, TLL2, SEL1L, SGPL1, SERPINE2, PPP1R21, REEP3, FLNA, MEF2D, ACAD9, SULF2, PRKACB, RBMX2, PRPF40B, PRR7, DELE1, CLDN1, IVD, CERKL, ADGRL2, OGFRL1, TRIM9, NCK2,
PPCS, SIGMAR1, CRYBG3, IFFO1, MAP4K2, CABLES2, MAP6D1, GCNT1, SIVA1, SORL1, PARP8, MCF2L, TMEM151B, UBE2A, ENAH, CDIP1, OTULINL, CABLES1, MYO1E, SWAP70, TM9SF1, VGLL4, SLIT1, TEP1, NTN1,
TMEM109, PTGER4, RPL29, ABHD12, SCX, NPIPB6, GDI1, FAM81A, JDP2, ALCAM, NHLRC3, ARL6IP5, NPEPL1, ABCC2, MT2A, NTN4, ZNF75D, SCD5, P4HB, ID3, MYLK4, NBPF14, IFIT2, CPEB2, APBB3,
ARL6, CCDC30, S1PR2, MDFIC, IKBKG, PIK3R2, DOCK1, UCHL1, EXOC6B, RPS6KA2, PPP1R3D, WDR47, GMPPB, FAM131B, EYA2, CNTNAP2, TNFRSF11B, TPRG1, LYPD6B, ANKRD22, PSD2, DNAH2, ZSCAN5B, ACTG2, SGCD,
SALL4, AK5, AKR1B10, TNF, ACSS3, CCN3, EPN3, ALOXE3, PRLR, RGS9, SYT17, ISLR, SNHG28, HUNK, SHISA2, NCKAP5, LRRC66, THSD7A, PLAC9, CCDC38, GLI2, FAM124A, HCAR1, CYS1, PROC,
PRR15, LRMDA, TG, ENOX1, GPR37L1, CLDN3, FIGN, BDNF, FBLN7, CACNG4, ZNF155, FAM234B, IGF1R, ZNF615, USP9Y, ZNF134, UTRN, MAN1C1, HLA-A, SNX32, MB21D2, DISC1

Set: k562
Human chronic myeloid leukemia in blast crisis established from the pleural effusion of a 53-year-old woman with chronic myeloid leukemia (CML) in blast crisis in 1970. (BRENDA Tissue and Enzyme Source Ontology, BTO_0000664)
